Kinase: FRK (fyn related Src family tyrosine kinase)
Species: Homo sapiens
Database: KEA3, NetworKIN library
Content: substrates predicted by NetworKIN

Predicted substrates (1739):
A1CF, A2M, AAR2, AASDH, ABCA12, ABCA3, ABCA4, ABCC2, ABCC4, ABCD3, ABCF2, ABI1, ABL2, ABLIM1, ABRAXAS2, AC010619.2, AC024270.1, AC068353.1, AC116353.1, AC136632.1, AC138894.3, ACACA, ACADSB, ACAP2, ACLY,
ACO2, ACOX2, ACP1, ACSBG1, ACTA1, ACTA2, ACTB, ACTG1, ACTG2, ACTN4, ACTR3, ACTR3B, ADA, ADAD1, ADAM22, ADAM23, ADAM29, ADAMTSL3, ADAP1, ADD3, ADGRB2, ADGRE5, ADGRG7, ADGRL1, ADGRL3,
ADH1B, ADPRH, ADRB2, ADSS2, AFAP1L2, AFF1, AFG2A, AGA, AGTR1, AGXT2, AHDC1, AHNAK, AKAP11, AKAP6, AKAP8L, AKR1C1, AKR1C2, AKR1C3, AKR1C4, AKT3, AL161668.2, ALDH1A1, ALDH9A1, ALK, ALKBH3,
ALMS1, ALS2, AMOTL1, AMPD2, ANAPC1, ANAPC10, ANAPC4, ANKEF1, ANKFY1, ANKLE2, ANKRD11, ANKRD13A, ANKRD17, ANKS1B, ANKS3, ANLN, ANP32E, ANTXR1, ANXA1, ANXA2, ANXA3, ANXA5, ANXA6, AP1AR, AP1B1,
AP3B1, AP3B2, AP4B1, AP4E1, APBA2, APC, APEX1, APEX2, AQP4, AQP5, AR, ARAF, ARAP3, ARFGAP2, ARFGAP3, ARHGAP12, ARHGAP24, ARHGAP26, ARHGAP4, ARHGDIA, ARHGDIB, ARHGEF16, ARID1A, ARIH2, ARL14,
ARL9, ARMCX3, ARPP19, ASAP2, ASAP3, ASB4, ASH2L, ASMTL, ASPA, ASPM, ASPRV1, ATE1, ATIC, ATL1, ATN1, ATP10A, ATP13A1, ATP1A3, ATP2A2, ATP2B2, ATP4A, ATP5F1C, ATP5ME, ATP6V0D1, ATP6V1A,
ATP6V1D, ATP6V1E1, ATP6V1E2, AVEN, AXDND1, AXIN1, AXIN2, AXL, AZGP1, B3GALT4, B3GAT3, B3GNT1, BACH1, BAG3, BAG4, BAIAP2L1, BAZ2B, BBS2, BCAR1, BCAR3, BCL2, BCLAF1, BCOR, BCR, BCS1L,
BDNF, BET1, BICD1, BICRA, BID, BIRC8, BLK, BLNK, BLTP2, BLVRA, BMP1, BMPR2, BMX, BRD4, BRD7, BRD8, BRF1, BRIX1, BSN, BTAF1, BTK, BUB1, BUD13, C11orf58, C19orf25,
C1GALT1, C1orf116, C3, C9orf78, CA12, CACNA1A, CACNA1S, CACNB3, CACNG2, CALB2, CALCOCO2, CALD1, CALML5, CAMK1, CAMK2B, CAMK2D, CAMKK2, CAMKV, CAMTA1, CAPN13, CAPN7, CAPRIN1, CAPRIN2, CAPZA1, CAPZA2,
CAPZA3, CARMIL1, CASKIN1, CASKIN2, CASP8AP2, CASS4, CAST, CAT, CAV2, CBL, CBLB, CBLC, CBR1, CCDC120, CCNA2, CCND1, CCNI, CCT2, CCT4, CCT6A, CCT6B, CD19, CD22, CD226, CD247,
CD274, CD28, CD300LF, CD34, CD3D, CD3G, CD5, CD6, CD7, CD79A, CD86, CDC42, CDC7, CDCP1, CDH1, CDH10, CDH11, CDH2, CDH3, CDH4, CDH5, CDHR5, CDK12, CDK5RAP2, CDKN1B,
CDR2, CDV3, CDY2A, CEACAM7, CEBPE, CELSR3, CEMIP2, CENPI, CEP104, CEP152, CEP350, CEP41, CERS5, CFL1, CFL2, CGN, CHCHD3, CHD1, CHD2, CHD5, CHD6, CHERP, CHGB, CHI3L1, CHI3L2,
CHM, CHRM2, CHRNA3, CHRNA6, CHRNA7, CHRNB1, CHST10, CHST6, CIAO3, CILK1, CILP2, CIMAP1D, CIRBP, CIT, CIZ1, CKB, CKM, CKMT1B, CLCN5, CLDN18, CLDN2, CLDN4, CLDN5, CLDN6, CLDN7,
CLINT1, CLNS1A, CLPTM1, CLPX, CLSPN, CLTA, CLTC, CLTCL1, CMPK1, CNDP2, CNN2, CNN3, CNNM2, CNNM3, CNOT2, CNOT6L, CNP, CNTN6, COL17A1, COL3A1, COPB2, COPS3, COPS6, CORO7, COX18,
COX6C, CPA6, CPB2, CPSF6, CPT1A, CREBBP, CRIP1, CRIP2, CRISPLD2, CRK, CRTC2, CRYBA1, CRYBB3, CRYGB, CRYGC, CRYL1, CSF1R, CSF2RB, CSK, CSNK1G1, CSNK1G2, CSRP2, CST1, CTLA4, CTNNA1,
CTNNB1, CTNND1, CTNND2, CTPS1, CTPS2, CTTN, CTTNBP2NL, CUL3, CWF19L2, CXADR, CYB5R3, CYFIP1, CYFIP2, CYLD, CYP24A1, CYP26C1, CYTH1, DAAM1, DAAM2, DAB2, DAGLA, DAPL1, DAPP1, DCBLD2, DCC,
DCHS1, DCP1B, DCP2, DCTN2, DCXR, DDB1, DDIAS, DDR1, DDR2, DDX1, DDX20, DDX3X, DDX3Y, DDX41, DDX52, DDX55, DEK, DGKA, DHCR24, DHX29, DHX30, DHX37, DHX57, DHX9, DIAPH1,
DIAPH2, DIP2B, DIPK2A, DISP2, DLG3, DLG5, DLX2, DMRT3, DMRTA2, DNAH17, DNAH5, DNAJC1, DNAJC6, DNAJC7, DNAL1, DND1, DNER, DNPEP, DNTT, DOCK11, DOCK2, DOK1, DOK2, DOK3, DPF2,
DPH6, DPP10, DPP8, DPYSL2, DSCAML1, DSG2, DSP, DSTN, DUSP11, DUSP3, DYNC1H1, DYNLL1, DYRK1A, DYRK1B, DYRK2, DZIP1, DZIP3, E2F2, E2F3, ECM2, ECPAS, ECT2, EDAR, EDC4, EDF1,
EDIL3, EDNRA, EEF1A1, EEF1B2, EEF2K, EFEMP2, EFL1, EFNB1, EFNB2, EFS, EFTUD2, EGFR, EIF2AK1, EIF2AK3, EIF2S1, EIF2S2, EIF3A, EIF3D, EIF3E, EIF3J, EIF4A1, EIF4B, EIF4EBP1, EIF4EBP2, EIF4G3,
ELMO1, ELMO2, ELOA, ELOC, ELP2, EMD, EML4, EMSY, ENO1, ENO2, ENO3, ENSP00000348706, ENSP00000358164, ENSP00000380177, ENTPD1, EP300, EPB41L1, EPB41L2, EPB41L3, EPB41L5, EPHA2, EPHA3, EPHA4, EPHA6, EPHA8,
EPHB1, EPHB3, EPHB4, EPHB6, EPM2AIP1, EPN1, EPN3, EPOR, EPRS1, EPS15, EPS8, EPS8L1, ERBB2, ERBB3, ERBB4, ERCC3, ERCC6, ERF, ERG, ESR1, ESX1, ESYT1, ETV6, EVPL, EXOC1,
EXOC2, EXOC7, EXOSC1, EXOSC10, EXOSC2, EZR, F11, F11R, F2R, F5, FAAH, FABP3, FABP4, FAIM2, FAM120A, FANCD2, FANCI, FANCM, FAR2, FARSB, FAT2, FAXC, FBXO25, FBXO46, FCGR1A,
FCGR2A, FCHO1, FCHSD2, FDFT1, FER, FES, FGF10, FGFR1, FGFR3, FGFR4, FGR, FHIT, FIP1L1, FLI1, FLNA, FLNB, FLNC, FLT1, FLT3, FMO4, FNBP1, FNDC1, FNTB, FOS, FOXG1,
FOXJ2, FPR2, FREM2, FRK, FRYL, FUNDC1, FUT9, FXR2, FYB1, FYN, FZD5, G3BP1, G6PD, GAB2, GABRG3, GABRR2, GAGE1, GAGE12I, GAK, GALNT10, GALNT8, GAPDH, GAR1, GARS1, GART,
GAS2L2, GCM2, GCSAM, GDI1, GDI2, GEMIN8, GFAP, GHR, GIT2, GJC1, GK2, GLDN, GMDS, GMFB, GMFG, GMPR, GNAI2, GNAI3, GNAT1, GNG12, GNGT1, GOLGA5, GOLGB1, GOPC, GOT2,
GPA33, GPD2, GPR149, GPRASP2, GPRC5A, GPRC5C, GPSM1, GPSM2, GRB10, GRB2, GRIK3, GRIN2A, GRIN2B, GRK2, GRM3, GRSF1, GSK3A, GSTM1, GSTP1, GTF2I, GTF3C4, GTPBP4, GYS1, H1-5, H2AX,
H2BC13, H2BC5, H4C16, HABP2, HBB, HBD, HBE1, HCLS1, HCN2, HCN4, HCRTR1, HDAC1, HDAC2, HELQ, HELZ, HGS, HK2, HLTF, HMG20A, HMGCL, HNRNPA1, HNRNPA2B1, HNRNPC, HNRNPDL, HNRNPF,
HNRNPH1, HNRNPH2, HNRNPH3, HNRNPL, HNRNPUL1, HNRNPUL2, HPS3, HRH1, HSP90AA1, HSP90AB1, HSP90B1, HSPA1B, HSPA4, HSPA8, HSPD1, HSPE1, HUNK, HVCN1, HYCC1, HYLS1, IBTK, IFIT3, IFIT5, IFITM3, IFNAR1,
IFNAR2, IFNG, IFNGR1, IGBP1, IGF1R, IGF2R, IKZF1, IL17RA, IL18R1, IL1R1, IL1RAP, IL2RB, IL36A, IL4R, IL5RA, IL6ST, IL7R, IMP4, IMPDH2, INCENP, INO80, INPP5D, INPP5E, INPPL1, INSR,
INTS6L, IPO8, IQGAP1, IQGAP2, IRS1, IRS2, IRS4, ISOC1, ITGA1, ITGA2B, ITGB3, ITGB4, ITGB5, ITGB6, ITIH2, ITK, ITPRID2, ITSN2, JADE1, JADE3, JAG1, JAK1, JAK2, JAK3, JPH3,
JUP, KAT2B, KAT7, KCNA2, KCNA3, KCNF1, KCNJ2, KCNJ5, KCNK18, KCNN3, KCNQ2, KCNQ3, KDM1A, KDM2B, KDM3A, KDM5A, KDM5B, KHDRBS1, KHSRP, KIAA1217, KIAA1671, KIF11, KIF14, KIF1A, KIF2C,
KIF4A, KIFAP3, KIR2DL5B, KIRREL1, KIT, KIZ, KL, KLB, KLC2, KLF5, KLHDC9, KLHL9, KLK2, KMO, KMT2C, KMT5A, KNL1, KPNA4, KRT1, KRT10, KRT17, KRT19, KRT2, KRT4, KRT5,
KRT6A, KRT6B, KRT6C, KRT7, L1CAM, LAMC2, LAP3, LAPTM4A, LARP1, LAS1L, LASP1, LAT2, LATS2, LBR, LCK, LCP1, LCP2, LCTL, LDLR, LEMD2, LEPR, LGALS9, LHX8, LILRB2, LIMD1,
LIME1, LMAN2, LMO2, LMTK1, LMTK3, LNPEP, LPP, LPXN, LRBA, LRFN1, LRFN4, LRIF1, LRP2, LRP6, LRRC7, LRRK2, LSR, LTA4H, LTBP3, LTK, LTV1, LY75, LYN, LYST, MAB21L2,
MACO1, MAG, MAGED2, MAGI2, MAGOH, MAK, MANBA, MANF, MAP1B, MAP2, MAP3K2, MAP3K4, MAP4, MAP4K3, MAP4K5, MAP6, MAPK13, MAPK14, MAPK8IP3, MAPKAPK2, MARCHF7, MARVELD2, MAST2, MATR3, MCM2,
MCM6, MDH1, MDN1, MED1, MED14, MELK, MEPCE, MERTK, METAP1, MFAP3, MFF, MGAT3, MIF, MINK1, MKI67, MLF1, MLPH, MMP13, MMP14, MMP16, MMRN1, MOB1A, MOB1B, MOK, MORF4L2,
MOSPD3, MOV10, MPL, MPLKIP, MPST, MRPS27, MRPS9, MS4A6A, MSH4, MSL2, MSN, MST1R, MTHFS, MTMR6, MTOR, MTREX, MTSS1, MUC13, MUSK, MVB12A, MVP, MX1, MYCBP2, MYD88, MYH1,
MYH10, MYH13, MYH2, MYH4, MYH7, MYH8, MYH9, MYL9, MYO16, MYO1C, MYO1D, MYO1E, MYO1F, MYO1G, MYO3B, MYO5B, MYOM1, MYOT, MYPN, MYT1, N4BP2, NAA15, NAALADL2, NAE1, NAP1L1,
NAP1L4, NAPG, NCAM1, NCAPD3, NCAPG, NCAPH, NCBP2, NCF1C, NCK1, NCK2, NCOA3, NCOR1, NCOR2, NDUFB10, NDUFB7, NDUFS2, NEB, NEBL, NECTIN4, NEDD9, NEFL, NEK7, NEO1, NES, NETO2,
NEUROG2, NFATC2IP, NFIB, NFKB2, NFKBIE, NFX1, NFYA, NGEF, NGFR, NHLRC2, NHS, NIFK, NIPA2, NIPBL, NKTR, NMT1, NOAZFP, NOC4L, NOP58, NOS1, NPBWR2, NPDC1, NPHS1, NPHS2, NRAP,
NRBP1, NSD2, NSF, NTRK1, NTS, NUCB1, NUCB2, NUCLEOLIN, NUDCD2, NUFIP2, NUP205, OCLN, OCRL, ODZ3, OGFR, OIT3, OPN5, OPRD1, OPRK1, OPRM1, OR1A2, ORC6, OSBP, OSBPL5, OSMR,
OTOF, OTUD5, OXER1, OXR1, P2RX4, P2RY8, PABPC1, PABPC3, PABPN1, PACS1, PAG1, PAIP1, PALM2AKAP2, PAN2, PANK2, PARD3, PARVG, PAWR, PCBP3, PCDH12, PCDHA7, PCF11, PCGF2, PCID2, PCM1,
PCOLCE, PDAP1, PDCD5, PDCD6IP, PDE1B, PDE9A, PDGFRA, PDGFRB, PDHA2, PDHB, PDIA3, PDILT, PDK1, PDLIM1, PDLIM4, PDLIM5, PDPK1, PDZD11, PDZRN3, PEBP1, PECR, PES1, PEX1, PEX11B, PFDN5,
PFKFB2, PFKFB4, PFKL, PFKP, PFN1, PGAM1, PGM1, PGM2, PGM5, PHAX, PHB1, PHB2, PHF10, PHF5A, PHIP, PHKA1, PHKB, PHLDB1, PHPT1, PHYH, PI4K2A, PI4KA, PIK3AP1, PIK3C2A, PIK3C2B,
PIK3CB, PIK3CD, PIK3IP1, PIK3R1, PIK3R2, PIK3R3, PIK3R4, PIKFYVE, PIP4K2A, PIP4K2B, PIP5K1A, PITPNA, PITPNB, PJA2, PKD1, PKDREJ, PKMYT1, PKN2, PKP1, PKP2, PKP3, PKP4, PLA2G1B, PLA2G4A, PLA2G6,
PLBD1, PLCB1, PLCG2, PLEC, PLEK2, PLEKHA5, PLEKHA6, PLEKHA7, PLEKHB1, PLK2, PLK4, PLRG1, PLSCR4, PLXNB2, PLXND1, PMM2, PMS1, POFUT1, POGLUT2, POLB, POLR1B, POLR1C, POLR1F, POLR1G, POLR2B,
POLR2H, POSTN, PPA2, PPARGC1B, PPFIBP2, PPHLN1, PPIB, PPIF, PPIL4, PPL, PPM1H, PPP1R11, PPP1R12A, PPP1R1B, PPP1R8, PPP2R5C, PPP3R1, PRDX6, PRKACG, PRKAG2, PRKAR1A, PRKCA, PRKCD, PRKD1, PRMT5,
PRPF19, PRPSAP1, PRRC2A, PSMA2, PSMA6, PSMB1, PSMB3, PSMB5, PSMB6, PSMB8, PSMB9, PSMC1, PSMC4, PSMC5, PSMC6, PSMD3, PSMD4, PSMD9, PSME2, PSTPIP2, PTCD3, PTDSS1, PTEN, PTGR1, PTGS2,
PTK2B, PTK6, PTPN1, PTPN21, PTPRD, PTPRE, PTPRF, PTPRJ, PTPRN, PUS7, PWP1, PYGL, PZP, QARS, RAB1A, RAB1B, RAB35, RAB3IP, RAB7A, RABL3, RABL6, RAC2, RAD9A, RAF1, RAG2,
RAI14, RALA, RALGAPA2, RALGPS2, RANBP2, RAP1A, RAP1B, RAPGEF6, RAPH1, RASA1, RASA3, RASGRF1, RASGRF2, RB1, RBM10, RBM14, RBM17, RBM22, RBM23, RBM3, RBM38, RBM39, RBM4, RBM41, RBM5,
RBM8A, RBMS1, RBMS3, RBMX, RC3H1, RCC2, RCN1, RCOR3, RCSD1, RECK, REXO2, RFX4, RGS22, RHOA, RHOB, RIC8A, RIMS1, RIN1, RIOK2, RIOK3, RIOX2, RIPK1, RLF, RNF113A, RNF114,
RNF138, RNF168, RNF17, RNF20, RNGTT, RNLS, ROR1, ROR2, RP5-1187M17.1, RPF2, RPGRIP1, RPL34, RPL5, RPLP0, RPRD1B, RPRD2, RPS10, RPS13, RPS2, RPS3, RPS3A, RPS6KA3, RPS6KA6, RPS6KB1, RPS6KB2,
RPS8, RRM1, RSL1D1, RSRC2, RTN4, RUBCN, RUVBL2, RYR1, RYR2, S100A11, S100A14, S100A16, SACS, SAG, SALL1, SAMD9, SAP30BP, SASH1, SCAF11, SCAF8, SCAMP1, SCAMP3, SCAMP4, SCAND2P, SCARB2,
SCEL, SCG2, SCGB1C1, SCLY, SCN2A, SCN5A, SCYL2, SDC1, SDC2, SDC3, SDC4, SDCBP, SDHA, SEC16A, SEC24B, SEC31A, SECISBP2, SEMA4B, SEPTIN7, SERBP1, SERINC1, SETD1A, SETD2, SETDB1, SF3A3,
SF3B1, SF3B2, SF3B4, SFPQ, SGO2, SH2B3, SH2D2A, SH2D3A, SH2D3C, SHB, SHC2, SHC3, SHISA5, SHROOM3, SIK2, SIN3A, SIPA1L1, SIPA1L2, SIPA1L3, SIRPA, SIT1, SKAP1, SKAP2, SKIC8, SLAIN2,
SLC12A1, SLC12A4, SLC20A1, SLC20A2, SLC25A1, SLC25A11, SLC25A14, SLC25A2, SLC25A24, SLC25A28, SLC25A32, SLC25A36, SLC25A37, SLC25A4, SLC25A5, SLC25A6, SLC26A3, SLC27A1, SLC2A4, SLC30A5, SLC35E1, SLC3A1, SLC4A2, SLC6A1, SLC6A8,
SLC9C2, SLIT3, SLITRK2, SMAD2, SMAD5, SMARCA1, SMARCA2, SMARCA5, SMC1A, SMC3, SMG6, SMPDL3B, SMS, SNAP23, SNAP29, SNCA, SND1, SNORD84, SNRNP70, SNRPD1, SNTG1, SNW1, SNX33, SNX5, SNX9,
SOCS3, SON, SORBS1, SORBS3, SOS2, SOWAHA, SPAG1, SPAG9, SPATA2, SPATA22, SPDL1, SPECC1L, SPEN, SPG11, SPHKAP, SPIRE1, SPIRE2, SPRED2, SPTBN1, SPTLC2, SRC, SRPK1, SRRM2, SRRT, SRSF1,
SRSF10, SRSF11, SRSF3, SRSF7, SRSF9, SSBP1, SSH2, SSRP1, SSTR2, ST6GALNAC3, STAG1, STAM, STAM2, STAT3, STAT5A, STAT5B, STAU1, STIP1, STK31, STK39, STK4, STMN3, STOML1, STOML2, STRIP1,
STT3B, STX4, STYK1, SUGP1, SUGT1, SULT1C4, SULT4A1, SUPT16H, SUPT5H, SV2A, SV2B, SVIL, SYDE1, SYF2, SYK, SYMPK, SYNCRIP, SYNGAP1, SYNGR2, SYNM, SYT1, SYT3, SYT9, TAAR6, TAB3,
TACC1, TAF15, TAF1A, TAL1, TAMALIN, TANC1, TANC2, TAOK1, TAOK2, TAOK3, TAS2R14, TAS2R3, TBC1D10A, TBC1D22B, TBC1D7, TBCB, TBK1, TBX21, TBX5, TCF3, TCHP, TEAD4, TEC, TEK, TERT,
TES, TF, TFG, TFIP11, TFRC, TGM6, TGS1, THNSL1, THRAP3, TIAM1, TIMP3, TJP1, TJP2, TLE3, TLN1, TLN2, TLR5, TLR8, TMEM123, TMEM51, TMF1, TMTC1, TMTC4, TNFRSF8, TNIK,
TNK1, TNR, TNS1, TNS3, TNS4, TOM1L1, TOM1L2, TOPBP1, TOX, TP53RK, TP63, TPR, TPX2, TRA2A, TRA2B, TRAF4, TRAF6, TRAK2, TRIM23, TRIM28, TRIM29, TRIM58, TRIOBP, TRIP11, TRIP12,
TRIP13, TRIP4, TRPC3, TRPM4, TRPV1, TRPV2, TRPV4, TSC22D1, TSC22D2, TSC22D4, TSFM, TSG101, TSNAX, TSPAN3, TSSK2, TTC12, TTC5, TTK, TTLL1, TUBA1A, TUBA1B, TUBA1C, TUBA3C, TUBA4A, TUBA8,
TUBB2A, TUBB2B, TUBB3, TUBB4A, TUBB4B, TUBB6, TUBGCP3, TUBGCP6, TXK, TYRO3, TYROBP, UBA1, UBAP2, UBAP2L, UBASH3B, UBE2E1, UBE2E2, UBE2E3, UBE2F, UBE2G1, UBE2M, UBE2Q1, UBE2Q2, UBE3A, UBE3C,
UBQLN1, UBQLN2, UBR3, UBR7, UBXN10, UFM1, UGGT2, UGT2B7, UNC13B, UNC93B1, UNK, UPF2, UPF3B, UQCRC1, UROD, USP13, USP36, USP42, UTRN, UVRAG, VANGL1, VARS1, VAV1, VAV2, VCAM1,
VCL, VCP, VDAC1, VIL1, VIM, VIRMA, VNN2, VPS11, VPS13A, VPS13B, VPS8, VRK2, VSIG4, VSIR, VTA1, VWA8, WAS, WASF3, WASHC4, WBP11, WBP2, WBP4, WDR11, WDR19, WDR3,
WIPF2, WNK1, WRNIP1, WWC3, WWOX, WWP2, XIRP2, XRCC6, YARS1, YBX1, YES1, YIF1B, YIPF5, YTHDF1, YWHAG, YWHAH, YWHAZ, YY1, ZAP70, ZC3H14, ZC3H18, ZC3H3, ZC3HAV1, ZCCHC8, ZCRB1,
ZDHHC17, ZFHX3, ZFP36, ZFYVE16, ZGPAT, ZNF266, ZNF326, ZNF510, ZNF592, ZNF704, ZNRF1, ZNRF3, ZRANB2, ZZEF1
